Set: antigen processing and presentation
Species: Homo sapiens
Database: Harmonizome dataset KEGG Pathways
Description: The process in which an antigen-presenting cell expresses antigen (peptide or lipid) on its cell surface in association with an MHC protein complex. (Gene Ontology, GO_0019882)
Link: http://www.genome.jp/kegg/pathway/hsa/hsa04612.html
Set type: pathway
Association: protein-pathway associations from curated pathways
Measurement: association by literature curation

Genes (81):
- KIR3DL2 (killer cell immunoglobulin like receptor, three Ig domains and long cytoplasmic tail 2)
- HLA-DMA (major histocompatibility complex, class II, DM alpha)
- CD4 (CD4 molecule)
- IFNA4 (interferon alpha 4)
- RFXAP (regulatory factor X associated protein)
- KLRC4 (killer cell lectin like receptor C4)
- KIR2DS5 (killer cell immunoglobulin like receptor, two Ig domains and short cytoplasmic tail 5)
- CD8A (CD8 subunit alpha)
- HLA-DQA2 (major histocompatibility complex, class II, DQ alpha 2)
- CIITA (class II major histocompatibility complex transactivator)
- HLA-C (major histocompatibility complex, class I, C)
- KLRC2 (killer cell lectin like receptor C2)
- PSME1 (proteasome activator subunit 1)
- HLA-DOA (major histocompatibility complex, class II, DO alpha)
- IFNA1 (interferon alpha 1)
- KLRC3 (killer cell lectin like receptor C3)
- IFNA14 (interferon alpha 14)
- HLA-E (major histocompatibility complex, class I, E)
- HLA-DQA1 (major histocompatibility complex, class II, DQ alpha 1)
- KIR2DL4 (killer cell immunoglobulin like receptor, two Ig domains and long cytoplasmic tail 4)
- KIR2DL3 (killer cell immunoglobulin like receptor, two Ig domains and long cytoplasmic tail 3)
- HSP90AB1 (heat shock protein 90 alpha family class B member 1)
- CREB1 (cAMP responsive element binding protein 1)
- IFNA5 (interferon alpha 5)
- HLA-DRB1 (major histocompatibility complex, class II, DR beta 1)
- LGMN (legumain)
- TAP2 (transporter 2, ATP binding cassette subfamily B member)
- CD8B (CD8 subunit beta)
- IFNA2 (interferon alpha 2)
- NFYC (nuclear transcription factor Y subunit gamma)
- TAPBP (TAP binding protein)
- IFNA10 (interferon alpha 10)
- HLA-DQB2 (major histocompatibility complex, class II, DQ beta 2)
- KIR2DS2 (killer cell immunoglobulin like receptor, two Ig domains and short cytoplasmic tail 2)
- HLA-B (major histocompatibility complex, class I, B)
- CD74 (CD74 molecule)
- PSME2 (proteasome activator subunit 2)
- HLA-DPA1 (major histocompatibility complex, class II, DP alpha 1)
- CANX (calnexin)
- KIR2DS3 (killer cell immunoglobulin like receptor, two Ig domains and short cytoplasmic tail 3)
- HLA-DRA (major histocompatibility complex, class II, DR alpha)
- HLA-DRB5 (major histocompatibility complex, class II, DR beta 5)
- HLA-F (major histocompatibility complex, class I, F)
- CTSB (cathepsin B)
- IFNA17 (interferon alpha 17)
- KIR2DS4 (killer cell immunoglobulin like receptor, two Ig domains and short cytoplasmic tail 4 (gene/pseudogene))
- IFNA13 (interferon alpha 13)
- HLA-DMB (major histocompatibility complex, class II, DM beta)
- IFNA21 (interferon alpha 21)
- HLA-DOB (major histocompatibility complex, class II, DO beta)
- RFX5 (regulatory factor X5)
- IFNA8 (interferon alpha 8)
- KIR2DL5A (killer cell immunoglobulin like receptor, two Ig domains and long cytoplasmic tail 5A)
- IFNA7 (interferon alpha 7)
- B2M (beta-2-microglobulin)
- KLRC1 (killer cell lectin like receptor C1)
- RFXANK (regulatory factor X associated ankyrin containing protein)
- KLRD1 (killer cell lectin like receptor D1)
- IFNA16 (interferon alpha 16)
- HLA-G (major histocompatibility complex, class I, G)
- KIR2DL2 (killer cell immunoglobulin like receptor, two Ig domains and long cytoplasmic tail 2)
- HSP90AA1 (heat shock protein 90 alpha family class A member 1)
- KIR3DL3 (killer cell immunoglobulin like receptor, three Ig domains and long cytoplasmic tail 3)
- TAP1 (transporter 1, ATP binding cassette subfamily B member)
- HLA-DPB1 (major histocompatibility complex, class II, DP beta 1)
- NFYA (nuclear transcription factor Y subunit alpha)
- KIR2DS1 (killer cell immunoglobulin like receptor, two Ig domains and short cytoplasmic tail 1)
- KIR3DL1 (killer cell immunoglobulin like receptor, three Ig domains and long cytoplasmic tail 1)
- IFNA6 (interferon alpha 6)
- CTSS (cathepsin S)
- HLA-DQB1 (major histocompatibility complex, class II, DQ beta 1)
- HLA-DRB3 (major histocompatibility complex, class II, DR beta 3)
- CALR (calreticulin)
- KIR2DL1 (killer cell immunoglobulin like receptor, two Ig domains and long cytoplasmic tail 1)
- HLA-A (major histocompatibility complex, class I, A)
- NFYB (nuclear transcription factor Y subunit beta)
- LTA (lymphotoxin alpha)
- HLA-DRB4 (major histocompatibility complex, class II, DR beta 4)
- PDIA3 (protein disulfide isomerase family A member 3)
- IFI30 (IFI30 lysosomal thiol reductase)
- HSPA5 (heat shock protein family A (Hsp70) member 5)
